Organism: Homo sapiens
Source: ChEA3 tissue library, circulatory
Content: genes co-expressed with the factor in samples of this tissue

Co-expressed genes (300):
APPL1, TASOR, CTDSPL2, DNAJB14, SP3, ZNF638, CNTLN, POLK, PTAR1, MATR3, ZDHHC17, TRIM33, TAOK1, PPIP5K2, CBR4, PPP1R12A, PPP4R3B, ZC3H11A, USF3, PDS5B, ANKRD26, ZBTB44, JAK2, RBM12B, SMAD5,
NUFIP2, TBL1XR1, CASD1, SMAD4, PHF20L1, DICER1, MED13, PHIP, FBXL3, ATAD2B, KRABD5, PTEN, USP33, ZNF280D, ZFYVE16, ZMYM2, ARID2, ANGEL2, SNX13, BAZ2B, UBXN7, UBE3A, UBN2, FMR1, SLC35A3,
SOS2, ERBIN, ZNF678, ZNF37A, SHPRH, PIAS1, ABRAXAS1, MBD5, XRN1, ZNF780A, PIKFYVE, HACE1, PPM1A, PPP1CB, THUMPD1, ALG10B, RUFY3, ICE2, SREK1, SCAF11, HAPSTR1, MYO9A, PRKAR1A, MBTD1, BRWD1,
ZYG11B, RBM27, PJA2, ATRX, HELZ, UEVLD, CHD9, FBXO3, DPP8, PIK3CA, PHC3, PUS7L, MKLN1, FER, N4BP2, ACAP2, CACUL1, CREBZF, FBXL4, CLOCK, DENND6A, ELF2, CPLANE1, ODF2L, EPM2AIP1,
OXR1, SPOPL, SMAD2, VPS54, KANSL1L, ZKSCAN8, SLF2, TMEM106B, MLH3, TENT2, SOS1, RBAK, ZNF780B, DDX17, LNPEP, ZFP14, PCM1, TCEANC2, TDRD3, CHIC1, ZNF546, ZNF480, MINDY2, SIKE1, LYRM7,
POU2F1, ZNF148, GABPA, DMTF1, NPHP3, VPS13C, WDR89, NHLRC2, DCP2, QKI, ATF2, PRDM5, ZNF529, SYNJ2BP, FCHO2, AGO3, TMEM168, STRN, RIF1, ZNF440, HECTD2, UBR2, ZBTB37, PHF3, ZNF441,
VAMP4, CFAP69, RBM26, PEX1, TBC1D12, ZSCAN30, NSD3, EPS15, PANK3, ZNF445, DYRK1A, N4BP2L2, LRIG2, STXBP4, ZNF224, PCCA, PFN1P2, TET2, S100PBP, CEP350, MFSD8, FAM135A, PTPN4, CCDC171, XIAP,
ERCC6L2, ZNF233, PLEKHA1, BLOC1S6, ZNF644, CTD-2245F17.3, ZNF626, CCDC122, RUFY2, ZNF264, ARL5A, MYSM1, DBT, PTBP2, USP37, ZNF605, PAPOLA, DCUN1D4, ZHX1, LATS1, WHAMMP2, CLASP2, TRAPPC3L, NEDD4, TRIP11,
FNTA, ZNF680, BBX, THAP5, BMP2K, CCDC144BP, DCUN1D1, ROCK1, FAM241A, CRYBG3, STK3, DGKH, RPAP2, ZNF615, IRAK1BP1, INTS6, ZNF24, USP45, INO80D, ZNF37BP, CUL5, SEPSECS, ARID1B, ATF7IP, KIAA0825,
SCAI, KMT2C, REV3L, CARF, ZNF347, METTL15, CEP97, EFCAB13, ROCK2, ZNF506, HELB, LHFPL5, POU5F2, LECT2, TTBK2, PPP4R2, ZMYM6, GK5, EFHC1, SECISBP2L, RBMS1, PAPOLG, PRKD3, CLN5, ZNF548,
GPALPP1, LIN7C, SPEF2, DDHD1, SUGT1, ZNF776, ZDHHC15, BMS1P1, AKAP11, ZNF708, ORC4, VPS36, EPPIN, LRRC58, TMEM45A, ZNF292, NFAT5, USP34, RP11-455G16.1, HIPK3, SMG1, PPM1B, KLF12, PURA, RAB11FIP2,
CENPC, ZNRF2, CHM, MTX3, ZNF791, ZNF562, TTC14, SMARCA2, MED13L, FAR1, LCLAT1, EYS, SFT2D2, FEM1B, APOL4, POLR1HASP, RNF217, ZNF252P, ARHGEF12, LRRC37BP1, EFCAB6, MIGA1, GPATCH2L, CCDC66, ZNF160

Transcription factor: CREB1 (cAMP responsive element binding protein 1)
